Organism: Mus musculus
Source: Gene Ontology annotations
Aspect: biological process
Evidence codes: IDA direct assay; IMP mutant phenotype

Genes annotated directly (3):
- Plxnd1 (plexin D1): involved in, IDA (occurs in glutamatergic synapse; occurs in striatum) PMID:22179111; IMP (occurs in glutamatergic synapse; occurs in striatum) PMID:22179111
- Ywhaz (tyrosine 3-monooxygenase/tryptophan 5-monooxygenase activation protein, zeta polypeptide): involved in, IDA (occurs in hippocampal mossy fiber to CA3 synapse) PMID:22124272; IMP (occurs in hippocampal mossy fiber to CA3 synapse) PMID:22124272
- Sema3a (sema domain, immunoglobulin domain (Ig), short basic domain, secreted, (semaphorin) 3A): involved in, IDA (occurs in glutamatergic synapse; occurs in striatum) PMID:22179111; IMP (occurs in glutamatergic synapse; occurs in striatum) PMID:22179111

GO term: synaptic target recognition
The process in which a neuronal cell in a multicellular organism interprets signals produced by potential target cells, with which it may form synapses.
Identifier: GO:0008039
Synonyms: neuronal targeting
Parent terms: is a neuron recognition
